Compound: CLOTIAZEPAM
Species: Homo sapiens
Database: Probes & Drugs

Targets (17):
- GABRA4 (gamma-aminobutyric acid type A receptor subunit alpha4): positive allosteric modulator; drug target
- GABRD (gamma-aminobutyric acid type A receptor subunit delta): positive allosteric modulator; drug target
- GABRA1 (gamma-aminobutyric acid type A receptor subunit alpha1): positive allosteric modulator; drug target
- GABRG1 (gamma-aminobutyric acid type A receptor subunit gamma1): positive allosteric modulator; drug target
- TSPO (translocator protein): agonist
- GABRP (gamma-aminobutyric acid type A receptor subunit pi): positive allosteric modulator; drug target
- GABRG3 (gamma-aminobutyric acid type A receptor subunit gamma3): positive allosteric modulator; drug target
- GABRB2 (gamma-aminobutyric acid type A receptor subunit beta2): positive allosteric modulator; drug target
- GABRE (gamma-aminobutyric acid type A receptor subunit epsilon): positive allosteric modulator; drug target
- GABRB3 (gamma-aminobutyric acid type A receptor subunit beta3): positive allosteric modulator; drug target
- GABRA5 (gamma-aminobutyric acid type A receptor subunit alpha5): positive allosteric modulator; drug target
- GABRQ (gamma-aminobutyric acid type A receptor subunit theta): positive allosteric modulator; drug target
- GABRA2 (gamma-aminobutyric acid type A receptor subunit alpha2): positive allosteric modulator; drug target
- GABRA3 (gamma-aminobutyric acid type A receptor subunit alpha3): positive allosteric modulator; drug target
- GABRB1 (gamma-aminobutyric acid type A receptor subunit beta1): positive allosteric modulator; drug target
- GABRG2 (gamma-aminobutyric acid type A receptor subunit gamma2): positive allosteric modulator; drug target
- GABRA6 (gamma-aminobutyric acid type A receptor subunit alpha6): positive allosteric modulator; drug target
